# DLX1

Organism: Homo sapiens
Source: miEAA, NPInter precursor

microRNAs (4):
hsa-mir-148b, hsa-mir-148a, hsa-mir-210, hsa-mir-30c-1
